Organism: Nakaseomyces glabratus CBS 138
Source: Gene Ontology annotations
Aspect: molecular function
Evidence codes: IEA electronic annotation

Genes annotated directly (1):
- CAGL0L08624g: enables, IEA

GO term: peptidase activator activity
Binds to and increases the activity of a peptidase.
Identifier: GO:0016504
Parent terms: is a enzyme activator activity; is a peptidase regulator activity
